Erythroid Progenitors 2 Paul Et Al. 2015
Homo sapiens, Enrichr library MAGNET 2023

Set type: genes differentially expressed in disease samples or models against controls
Resource: https://magnet-winterlab.herokuapp.com/

Genes (135):
PPP1R14B PPP1R9B MRPL54 EIF3H UBA2 SCRN3 ODC1 CD99L2 PSMC3 PSMB4 AMMECR1 UBE2C SPHK1 MRPS22 POLE3 TTLL12 MRPL37 SLC25A3 BEX4 PMF1 PRKACA ABCB4 SRRT FAM162A ATP7B
DLST GATA1 CD248 C1QBP NDUFB10 SRA1 ZWINT PIK3R2 BCAS2 PHF5A MRPS11 SPON2 CRIP2 CCT4 PSMD3 PSMD7 TCF3 NME1 NAA25 PYCR2 MRPL45 TGM2 EIF5B FYRD1 PCK2
CHST10 PPM1G MRPL17 MRPL38 RPS27L COMMD4 COX6B1 PRDX4 CD82 XPNPEP1 PSMB3 VEGFB BRD7 LMCD1 ACSS1 SSNA1 GTPBP1 SRSF6 MRPL55 CENPV AK2 MED25 BMP1 VARS1 CHCHD2
SFPQ AQP1 EIF2B1 ISOC1 POLA2 UQCR10 ADK NDUFS6 DAZAP1 SKIC8 FAU PA2G4 NDUFV1 CYC1 SDHC NDUFS7 ATG4B ISYNA1 PSMD1 SSX2IP MRPL15 CHAC2 MTCH2 GPN3 CDC45
DKKL1 RAN KARS1 TMEM208 PIGQ FGFRL1 HMGCL PML PFDN1 GET4 MBD2 MRPS24 ACSL6 EPN1 EXOSC8 ATP5MC3 RNASEH2B PCYT1B EIF2B4 SFXN1 FXN EPOR FASTKD4 HPN PSMC1
COX4I1 ZBTB46 CHCHD10 POLR2J NUDT9 POLR2F SSBP3 DAP3 CSNK2B EEF1G
